Organism: Homo sapiens
Source: PTMsigDB
Category: kinase substrate sites curated by PhosphoSitePlus

Substrates and sites (5):
- BAD (BCL2 associated agonist of cell death): S75
- IRS1 (insulin receptor substrate 1): S1101
- MYC (MYC proto-oncogene, bHLH transcription factor): S293
- PSMD2 (proteasome 26S subunit ubiquitin receptor, non-ATPase 2): S361
- STAT5B (signal transducer and activator of transcription 5B): S731

Kinase: Pim3/PIM3
